Term: Stevens-Johnson syndrome
Species: Homo sapiens
Database: DISEASES (Jensen lab), experiments channel; confidence from 1 to 5
Description: A skin disease that is characterized by ulceration of less than 10 percent of the surface area of the body. The disease is often precipitated by the use of medications, such as antibiotics or antiepileptics, or onset of infection.
Identifier: DOID:0050426
Synonyms: drug-induced Stevens-Johnson syndrome; Lyell's Syndrome; Lyell's Syndromes; Lyell Syndrome; Mycoplasma Induced Stevens Johnson Syndrome; Nonstaphylococcal Scalded Skin Syndrome
Parent terms: is a erythema multiforme; is a syndrome; is a Drug Eruptions; is a stomatitis

Genes annotated directly: confidence 1, TIGA (51):
LY6G5B, HLA-DQA2, MSH5, HSPA1L, LSM2, CCHCR1, BAG6, RAB3GAP2, PRRC2A, LY6G6D, C6orf47, SLC35B3, HSPA1A, TCF19, GPANK1, HLA-DMB, RPA3, REC114, PSORS1C2, HSPA1B, ABHD16A, MUC22, PSMB9, HCN4, TAP1,
DDAH2, SAPCD1, MUCL3, HLA-DQB2, VWA7, APOM, UMAD1, CSNK2B, MUC21, LY6G6F, IKZF1, LY6G5C, C6orf15, CLIC1, SFTA2, EEF1E1, TAP2, HLA-DOB, AIF1, SPMIP7, PSORS1C1, PSMB8, SFSWAP, MPIG6B, LY6G6C,
VARS1

Genes annotated directly: confidence 2, TIGA (13):
- ATP6V1G2 (ATPase H+ transporting V1 subunit G2)
- DDX39B (DExD-box helicase 39B)
- HLA-B (major histocompatibility complex, class I, B)
- HLA-C (major histocompatibility complex, class I, C)
- LST1 (leukocyte specific transcript 1)
- LTA (lymphotoxin alpha)
- LTB (lymphotoxin beta)
- MCCD1 (mitochondrial coiled-coil domain 1)
- MICB (MHC class I polypeptide-related sequence B)
- NCR3 (natural cytotoxicity triggering receptor 3)
- NFKBIL1 (NFKB inhibitor like 1)
- POU5F1 (POU class 5 homeobox 1)
- TNF (tumor necrosis factor)
